combined oxidative phosphorylation deficiency 9
Homo sapiens, Alliance of Genome Resources disease annotations

A combined oxidative phosphorylation deficiency that has material basis in homozygous or compound heterozygous mutation in the MRPL3 gene on chromosome 3q22.1.

Identifier: DOID:0111472
Synonyms: COMBINED OXIDATIVE PHOSPHORYLATION DEFECT TYPE 9; COXPD9; MRPL3-RELATED CONDITION
Parent terms: is a autosomal recessive disease; is a combined oxidative phosphorylation deficiency
Evidence codes: IAGP association of genotype and phenotype

Associated genes (1):
- MRPL3 (mitochondrial ribosomal protein L3): implicated, IAGP
